Organism: Mus musculus
Source: Rat Genome Database disease ontology annotations
Evidence codes: IEP expression pattern; IMP mutant phenotype; ISO sequence orthology

Genes annotated directly (72):
- Ache (acetylcholinesterase): ISO PMID:37402853
- Adh1 (alcohol dehydrogenase 1 (class I)): ISO PMID:23413777
- Adh4 (alcohol dehydrogenase 4 (class II), pi polypeptide): ISO PMID:23413777
- Aqp4 (aquaporin 4): ISO PMID:23102656
- Bdnf (brain derived neurotrophic factor): ISO PMID:23588198; ISO PMID:33671048
- Ca3 (carbonic anhydrase 3): ISO PMID:22545783
- Casp3 (caspase 3): ISO PMID:23102656
- Ccl2 (C-C motif chemokine ligand 2): ISO PMID:23867237; ISO PMID:37402853
- Chat (choline O-acetyltransferase): ISO PMID:37402853
- Chrna7 (cholinergic receptor, nicotinic, alpha polypeptide 7): ISO PMID:37402853
- Crh (corticotropin releasing hormone): ISO PMID:33671048
- Crhbp (corticotropin releasing hormone binding protein): treatment, IMP PMID:26247973
- Crhr1 (corticotropin releasing hormone receptor 1): ISO PMID:11045867
- Csf1r (colony stimulating factor 1 receptor): ISO PMID:30737481
- Cybb (cytochrome b-245, beta polypeptide): ISO PMID:23867237
- Cyp2e1 (cytochrome P450, family 2, subfamily e, polypeptide 1): IEP PMID:25236742; ISO PMID:22545783; ISO PMID:23413777; 2 more
- Dnmt1 (DNA methyltransferase 1): IEP PMID:23423140
- Drd1 (dopamine receptor D1): ISO PMID:23413777
- Drd2 (dopamine receptor D2): ISO PMID:23413777
- Drd3 (dopamine receptor D3): ISO PMID:23413777
- Drd4 (dopamine receptor D4): ISO PMID:23413777 | susceptibility, ISO PMID:19393859
- Efhd2 (EF hand domain containing 2): ISO from CTD PMID:28397836
- Ehmt2 (euchromatic histone lysine N-methyltransferase 2): ISO PMID:37402853
- Fn1 (fibronectin 1): ISO PMID:23867237
- Fos (Fos proto-oncogene, AP-1 transcription factor subunit): ISO PMID:29407478
- Gabra1 (gamma-aminobutyric acid type A receptor subunit alpha 1): ISO PMID:23413777
- Gabra2 (gamma-aminobutyric acid type A receptor subunit alpha 2): ISO PMID:23413777
- Gabra3 (gamma-aminobutyric acid type A receptor subunit alpha 3): ISO PMID:23413777
- Gabra6 (gamma-aminobutyric acid type A receptor subunit alpha 6): ISO PMID:23413777
- Gdnf (glial cell line derived neurotrophic factor): ISO PMID:23298382; ISO PMID:23588198
- Gpx1 (glutathione peroxidase 1): ISO PMID:25864381
- Gpx3 (glutathione peroxidase 3): ISO PMID:25864381
- Gpx4 (glutathione peroxidase 4): ISO PMID:25864381
- Grm2 (glutamate receptor, metabotropic 2): ISO PMID:23413777
- Grm5 (glutamate receptor, metabotropic 5): ISO PMID:23413777
- Hdac1 (histone deacetylase 1): ISO PMID:30737481
- Hmgb1 (high mobility group box 1): IEP PMID:23206318; ISO PMID:37402853
- Il18 (interleukin 18): treatment, ISO PMID:29260441
- Il1b (interleukin 1 beta): ISO PMID:29458194; ISO PMID:37402853
- Il6 (interleukin 6): ISO PMID:29458194; ISO PMID:30737481 | treatment, ISO PMID:29260441
- Lhx8 (LIM homeobox protein 8): ISO PMID:37402853
- Mecp2 (methyl CpG binding protein 2): ISO PMID:30737481
- Mir125a (microRNA 125a): ISO PMID:27085842
- Mir223 (microRNA 223): IEP PMID:27679493; ISO PMID:27679493
- mt-Co2 (cytochrome c oxidase II, mitochondrial): ISO PMID:23867237
- Myd88 (myeloid differentiation primary response gene 88): ISO PMID:23867237
- Nfkbia (nuclear factor of kappa light polypeptide gene enhancer in B cells inhibitor, alpha): ISO PMID:29458194
- Ngfr (nerve growth factor receptor (TNFR superfamily, member 16)): ISO PMID:37402853
- Npy1r (neuropeptide Y receptor Y1): IEP PMID:22218088 | ameliorates, IMP PMID:30647448
- Nr3c1 (nuclear receptor subfamily 3, group C, member 1): treatment, ISO PMID:22500955
- Ntrk2 (neurotrophic tyrosine kinase, receptor, type 2): ISO PMID:33671048
- Ntsr2 (neurotensin receptor 2): ISO PMID:32623746
- Oprk1 (opioid receptor, kappa 1): ISO PMID:33671048
- Oprl1 (opioid receptor-like 1): ISO PMID:29197086; ISO PMID:33671048
- Parp1 (poly (ADP-ribose) polymerase family, member 1): ISO PMID:23102656
- Pdyn (prodynorphin): ISO PMID:33671048
- Per2 (period circadian clock 2): ISO PMID:30597578
- Pla2g4a (phospholipase A2, group IVA (cytosolic, calcium-dependent)): ISO PMID:23102656
- Pla2g6 (phospholipase A2, group VI): ISO PMID:23102656
- Pnoc (prepronociceptin): ISO PMID:33671048
- Pomc (pro-opiomelanocortin-alpha): ISO PMID:11045867; ISO PMID:23792540; ISO PMID:30597578
- Rela (Rela proto-oncogene, NFKB subunit): treatment, ISO PMID:29260441
- Rest (RE1-silencing transcription factor): ISO PMID:37402853
- S100b (S100 protein, beta polypeptide, neural): ISO PMID:23867237
- Sirt1 (sirtuin 1): ISO PMID:24416161; ISO PMID:30737481
- Slc18a3 (solute carrier family 18 (vesicular monoamine), member 3): ISO PMID:37402853
- Slc23a2 (solute carrier family 23 (nucleobase transporters), member 2): ISO PMID:27085842
- Tlr2 (toll-like receptor 2): IEP PMID:23206318 | sexual dimorphism, IEP PMID:27711160
- Tlr3 (toll-like receptor 3): IEP PMID:23206318
- Tlr4 (toll-like receptor 4): IEP PMID:23206318; ISO PMID:30737481
- Tnf (tumor necrosis factor): ISO PMID:23867237; ISO PMID:29458194; ISO PMID:30737481
- Tph2 (tryptophan hydroxylase 2): susceptibility, ISO PMID:29697747

Disease: Binge Drinking
Drinking an excessive amount of ALCOHOLIC BEVERAGES in a short period of time.
Identifier: DOID:9006302
Parent terms: is a Alcohol-Related Disorders
